microRNA set: Hspbap1
Species: Mus musculus
Database: miEAA, miRTarBase mature

microRNAs (1):
- mmu-miR-124-3p
